Organism: Homo sapiens
Source: Harmonizome dataset NURSA Protein-Protein Interactions
Set type: interacting protein
Association: protein-protein associations by co-occurrence of proteins in complexes recovered using IP-MS
Measurement: protein complex by immuno-precipitation followed by mass spectrometry

Genes (1):
- PRKAR2A (protein kinase cAMP-dependent type II regulatory subunit alpha)

Set: CDK5RAP2
CDK5 regulatory subunit associated protein 2. This gene encodes a regulator of CDK5 (cyclin-dependent kinase 5) activity. The protein encoded by this gene is localized to the centrosome and Golgi complex, interacts with CDK5R1 and pericentrin (PCNT), plays a role in centriole engagement and microtubule nucleation, and has been linked to primary microcephaly and Alzheimer's disease. Alternative splicing results in multiple transcript variants. [provided by RefSeq, Jan 2013] (NCBI Entrez Gene Database, 55755)
Link: http://www.ncbi.nlm.nih.gov/gene/55755
